Organism: Rattus norvegicus
Source: Alliance of Genome Resources disease annotations
Evidence codes: IEA electronic annotation

Associated genes (1):
- Scyl1 (SCY1 like pseudokinase 1): implicated via orthology, IEA based on SCYL1 (Hsa), yata (Dme)

Disease: autosomal recessive spinocerebellar ataxia 21
An autosomal recessive cerebellar ataxia that has material basis in homozygous or compound heterozygous mutation in the SCYL1 gene on chromosome 11q13.
Identifier: DOID:0111155
Synonyms: acute infantile liver failure-cerebellar ataxia-peripheral sensory motor neuropathy syndrome; autosomal recessive spinocerebellar ataxia 21 with hepatopathy; CALFAN SYNDROME; SCAR21; SCYL1-RELATED CONDITION
Parent terms: is a autosomal recessive cerebellar ataxia
